PNMT (Homo sapiens): relations recorded in curated interaction databases

PNMT interacts with ESR1 (IntAct/BioGRID) [PMID 28514442]; KLHL8 (IntAct/BioGRID) [PMID 32296183]; LNX1 (IntAct/BioGRID) [PMID 32296183]; TERF1 (IntAct/BioGRID) [PMID 21044950]; TERF2IP (IntAct/BioGRID) [PMID 21044950].